Organism: Homo sapiens
Source: Harmonizome dataset NURSA Protein Complexes
Set type: protein complex
Association: protein-protein complex associations by identification of protein in complex recovered using IP-MS
Measurement: protein complex by immuno-precipitation followed by mass spectrometry

Genes (56):
ACTB, AMPD2, ANKMY1, ARG1, AZGP1, CALML5, CBR1, CLCF1, DBF4B, DCD, DDB1, DSG1, DSP, EDN1, EEF1A1, EEF1G, FLG2, FLNA, GAPDH, GPHN, HRNR, HSP90AA1, HSP90AB1, HSPA1A, HSPA5,
HSPA8, HSPB1, JUP, LCN1, LMNA, LTF, LYZ, MAP4, MOCOS, NADSYN1, NEK9, NFYA, NOLC1, NPM1, NUCLEOLIN, PARP1, PDIA6, PPP2CA, PPP2R1A, RBBP4, RPL7, SHROOM3, TAX1BP1, TBCCD1, TCOF1,
TPD52L2, TUBA1C, TUBB, UBQLN1, ZMYND8, ZNF417

Set: BL4268 (PPP2R3B)
